Organism: Homo sapiens
Source: miEAA, NPInter mature

microRNAs (19):
hsa-miR-31-5p, hsa-miR-455-3p, hsa-miR-876-5p, hsa-miR-145-3p, hsa-miR-374b-3p, hsa-miR-374a-3p, hsa-miR-5195-3p, hsa-miR-379-3p, hsa-miR-382-5p, hsa-miR-1251-5p, hsa-miR-218-1-3p, hsa-miR-409-5p, hsa-miR-223-3p, hsa-miR-410-3p, hsa-miR-196b-3p, hsa-miR-299-3p, hsa-miR-133b, hsa-miR-3167, hsa-miR-155-3p

microRNA set: AKAP9
